Organism: Homo sapiens
Source: COMPARTMENTS (Jensen lab), experiments channel; confidence from 1 to 5
Aspect: cellular component

Genes annotated directly: confidence 2, HPA (29):
- ABI1 (abl interactor 1)
- ADCY3 (adenylate cyclase 3)
- ARHGAP35 (Rho GTPase activating protein 35)
- CCT8 (chaperonin containing TCP1 subunit 8)
- DOK6 (docking protein 6)
- ERMARD (ER membrane associated RNA degradation)
- FAIM2 (Fas apoptotic inhibitory molecule 2)
- GPR180 (G protein-coupled receptor 180)
- IFTAP (intraflagellar transport associated protein)
- IRF2BP1 (interferon regulatory factor 2 binding protein 1)
- IRS2 (insulin receptor substrate 2)
- ITFG1 (integrin alpha FG-GAP repeat containing 1)
- JAZF1 (JAZF zinc finger 1)
- KIRREL1 (kirre like nephrin family adhesion molecule 1)
- MTMR3 (myotubularin related protein 3)
- NR2C1 (nuclear receptor subfamily 2 group C member 1)
- PGS1 (phosphatidylglycerophosphate synthase 1)
- PRPF40B (pre-mRNA processing factor 40B)
- RSBN1L (round spermatid basic protein 1 like)
- SIPA1L2 (signal induced proliferation associated 1 like 2)
- TMEM131 (transmembrane protein 131)
- TRIM66 (tripartite motif containing 66)
- TSPOAP1 (TSPO associated protein 1)
- UNC13B (unc-13 homolog B)
- VIL1 (villin 1)
- XRN2 (5'-3' exoribonuclease 2)
- ZFP69 (ZFP69 zinc finger protein)
- ZNF189 (zinc finger protein 189)
- ZNF449 (zinc finger protein 449)

Genes annotated directly: confidence 1, HPA (28):
ACVR1C, ANOS1, BTN3A1, CABIN1, CALN1, CDH1, CHCHD7, DBF4B, DYNC1I2, EEF2, ENTREP2, FGF5, GIT1, LIN28B, MLST8, MVB12A, PFDN5, PGM3, POLD1, RTL5, SEC62, SFMBT2, SKP2, SLFN11, SYNE2,
URB2, WDR37, ZNHIT6

Term: aggresome
An inclusion body formed by dynein-dependent retrograde transport of an aggregated protein on microtubules.
Identifier: GO:0016235
Parent terms: is a inclusion body
